Organism: Homo sapiens
Source: Rat Genome Database disease ontology annotations
Evidence codes: IAGP association of genotype and phenotype

Genes annotated directly (2):
- ITGB6 (integrin subunit beta 6): IAGP from ClinVar; IAGP from OMIM; IAGP from ClinVar PMID:14970781; 3 more
- WWOX (WW domain containing oxidoreductase): IAGP from ClinVar

Disease: amelogenesis imperfecta type 1H
An amelogenesis imperfecta that has material basis in homozygous or compound heterozygous mutation in the integrin beta-6 gene (ITGB6) on chromosome 2q24.
Identifier: DOID:0110064
Synonyms: AI1H; amelogenesis imperfecta type IH; ITGB6-related condition
Parent terms: is a autosomal recessive disease; is a amelogenesis imperfecta
